microRNA set: SMARCC2
Species: Homo sapiens
Database: miEAA, NPInter precursor

microRNAs (1):
- hsa-mir-320a
